CTD Gene-Chemical Interactions
Organism: Homo sapiens
Source: Harmonizome
Chemical-gene interactions curated from literature

CXCL8, TNF (phenylacetaldehyde; An aldehyde that consists of acetaldehyde bearing a methyl substituent; the parent member of the phenylacetaldehyde class of compounds. (Chemical Entities of Biological Interest Ontology, CHEBI_16424))
CETP, EDN1, NOS3 (torcetrapib; A (trifluoromethyl)benzene that has formula C26H25F9N2O4. (Chemical Entities of Biological Interest Ontology, CHEBI_49203))
AKT1, PIK3R1 (BMS 649)
SLC11A2 (vanadium dioxide; A vanadium oxide that has formula O2V. (Chemical Entities of Biological Interest Ontology, CHEBI_30047))
AHR, BRCA1, CRADD, CYP1A1, CYP1B1, PARP1 (NSC 674495)
SCARB1 (SDZ HDL 376)
GSTP1 (avobenzone)
IL1A, IL1B, TNF (titanium alloy (TiAl6V4))
TP53 (CP 31398)
SLC5A5 (Technetium; A manganese group element atom that has formula Tc. (Chemical Entities of Biological Interest Ontology, CHEBI_33353))
DRD1 (adrogolide hydrochloride)
AFP, SHBG (3-hydroxyflavanone; A monohydroxyflavanone in which the hydroxy group is located at position 3'. (Chemical Entities of Biological Interest Ontology, CHEBI_48022))
AVPR2 (mozavaptan)
ABCB1, CASP3 (Demecolcine; A secondary amino compound that is (S)-colchicine in which the N-acetyl group is replaced by an N-methyl group. Isolable from the autumn crocus, Colchicum autumnale, it is less toxic than colchicine and is used as an antineoplastic. (Chemical Entities of Biological Interest Ontology, CHEBI_4393))
ACHE, BCHE (Cholinesterase Inhibitors; An EC 3.1.1.* (carboxylic ester hydrolase) inhibitor that interferes with the action of enzyme acetylcholinesterase (EC 3.1.1.7), which helps breaking down of acetylcholine into choline and acetic acid. (Chemical Entities of Biological Interest Ontology, CHEBI_38462))
AIFM1, CASP2, CYP2B6 (NOC 18)
CYP2C19 (Diethylcarbamazine)
ADRB1, ADRB2 (Guanine Nucleotides)
ALAS1, HMOX1, HMOX2 (chromium protoporphyrin IX)
AHR, AR, BCHE, ESR1, ESR2, NR1I2 (quinalphos; An organothiophosphate insecticide that has formula C12H15N2O3PS. (Chemical Entities of Biological Interest Ontology, CHEBI_8712))
ABCB1, ABCC1, CYP2B6, CYP3A4 (acetochlor; A monocarboxylic acid amide that is N-phenylacetamide carrying an ethyl and a methyl group at positions 2 and 6 respectively on the benzene ring while one of the methyl hydrogens as well as the hydrogen attached to the nitrogen atom have been replaced by a chloro and an ethoxymethyl group respectively. (Chemical Entities of Biological Interest Ontology, CHEBI_2394))
IFNG, IL2 (Coformycin; An N-glycosyl in which (8R)-3,6,7,8-tetrahydroimidazo[4,5-d][1,3]diazepin-8-ol is attached to ribofuranose via a beta-N(3)-glycosidic bond. compound The parent of the class of coformycins. (Chemical Entities of Biological Interest Ontology, CHEBI_16213))
SMAD2 (hispidin; Fungal metabolite first found in basidiomycete Inonotus hispidus (formerly Polyporus hispidus). (Chemical Entities of Biological Interest Ontology, CHEBI_36332))
HRAS, KRAS (Tetranitromethane; An organonitrogen compound that has formula CN4O8. (Chemical Entities of Biological Interest Ontology, CHEBI_82372))
AKR1C3 (2'-hydroxyflavanone)
CXCL8, TNF (microorganism fermentation extract)
AKT1, CASP3, PARP1 (idelalisib; A member of the class of quinazolines that is 5-fluoro-3-phenylquinazolin-4-one in which the hydrogen at position 2 is replaced by a (1S)-1-(3H-purin-6-ylamino)propyl group. used for for the treatment of refractory indolent non-Hodgkin's lymphoma and relapsed chronic lymphocytic leukemia. (Chemical Entities of Biological Interest Ontology, CHEBI_82701))
CASP3 (2-iodomelatonin)
SLC5A5, TPO, TSHB (sodium perchlorate)
HTR1B (BMS 181101)
